# aortic valve morphogenesis

Organism: Macaca mulatta
Source: Gene Ontology annotations
Aspect: biological process
Evidence codes: IEA electronic annotation

The process in which the structure of the aortic valve is generated and organized.

Genes annotated directly: involved in, IEA (24):
EFNA1, TBX20, SLIT2, GATA3, GATA5, EMILIN1, DLL4, TGFB1, SNAI1, BMP4, SLIT3, TIE1, ADAMTS5, SMAD6, HEY2, GATA4, ADAMTS19, SNAI2, TGFBR2, ELN, SMAD2, NOTCH1, RB1, SOX9

Further genes annotated to more specific terms (1):
- RHOA (ras homolog family member A)

Identifier: GO:0003180
Parent terms: is a heart valve morphogenesis; part of aortic valve development
Child terms with annotated genes: aortic valve formation (1)
